# erythroid, thymus

Organism: Homo sapiens
Source: Human Reference Atlas ASCT+B tables
Organ: thymus
References: https://doi.org/10.1126/science.aay3224; PMID:7364659

Gene markers (10):
AHSP ALAS2 BLVRB FAM178B HBA1 HBA2 HBB HBG1 HBG2 HBM

Located in: thymus trabecula; cortex of thymus
